# calcium:proton antiporter activity

Organism: Mus musculus
Source: Gene Ontology annotations
Aspect: molecular function
Evidence codes: IBA biological aspect of ancestor; IDA direct assay; IEA electronic annotation; IMP mutant phenotype; ISO sequence orthology; ISS sequence or structural similarity

Enables the transfer of a solute or solutes from one side of a membrane to the other according to the reaction: Ca2+(in) + H+(out) = Ca2+(out) + H+(in).

Genes annotated directly (2):
- Ghitm (growth hormone inducible transmembrane protein): enables, ISS; IEA; ISO
- Letm1 (leucine zipper-EF-hand containing transmembrane protein 1): enables, IMP PMID:23716663; IDA PMID:27669901; IBA; IEA; 1 more

Identifier: GO:0015369
Synonyms: calcium:hydrogen antiporter activity
Parent terms: is a calcium:monoatomic cation antiporter activity; is a metal cation:proton antiporter activity
